# adenosine deoxyribonucleotides de novo biosynthesis

Organism: Homo sapiens
Source: Harmonizome dataset HumanCyc Pathways
Set type: pathway
Association: protein-pathway associations from curated pathways
Measurement: association by literature curation

Genes (9):
- NME1 (NME/NM23 nucleoside diphosphate kinase 1)
- NME3 (NME/NM23 nucleoside diphosphate kinase 3)
- NME4 (NME/NM23 nucleoside diphosphate kinase 4)
- NME5 (NME/NM23 family member 5)
- NME6 (NME/NM23 nucleoside diphosphate kinase 6)
- NME7 (NME/NM23 family member 7)
- RRM1 (ribonucleotide reductase catalytic subunit M1)
- RRM2 (ribonucleotide reductase regulatory subunit M2)
- RRM2B (ribonucleotide reductase regulatory TP53 inducible subunit M2B)

Link: http://humancyc.org/HUMAN/NEW-IMAGE?type=PATHWAY&object=PWY-7227
